# Resolution of Abasic Sites (AP sites)

Organism: Homo sapiens
Source: miEAA, miRPathDB Reactome mature

microRNAs (5):
hsa-miR-149-5p hsa-miR-193b-3p hsa-miR-2909 hsa-miR-5092 hsa-miR-544b
